Organism: Mus musculus
Source: miEAA, GO Annotations indirect mature

microRNAs (1):
- mmu-miR-17-5p

microRNA set: stereocilium shaft (GO:0120043)
